microRNA: hsa-miR-4755-5p
Species: Homo sapiens
Database: DIANA-TarBase v9

Targets supported by HITS-CLIP (118):
ACBD6 ADD2 ADGRB3 AGAP1 AMBRA1 APBB1 ARHGAP21 ARHGAP35 ARHGEF18 ARRDC3 ASH1L ATP5MC3 BAHCC1 BCL2 BHLHE22 CCNT2 CDK12 CHD1 CHD8 CHL1 CNOT6L CRAMP1 CTNNB1 CTR9 CYTH2
DCLK1 DCX DEPDC1B DPYSL5 DSEL EIPR1 ENSG00000257921 ENSG00000258064 ENSG00000268643 ENSG00000285827 EPC2 EWSR1 FAABTP FAM13C FAM171A1 FBXO30 FLI1 FRY GALNT2 GLUL GRAMD1B GSK3A HERC1 HIVEP2 HK1
HMGB2 IFIT5 INA ING4 INO80D IRF2BPL ITGB8 KIF21A KIF5A KLF3 KMT2A LDHA LIMCH1 MAP1B MBD5 MEF2D MEIS2 MPZL1 MTCH1 MTHFD1L MYB NCKAP1 NEXMIF NOTCH2 NRXN2
PBX2 PCDH1 PDS5A PIAS1 PKM POU2F1 POU3F2 PTPRD RAB7A RBM12 RGS7BP ROBO2 RSPO3 RUNX1T1 RYR2 SAP18 SEMA5A SERPINB6 SETBP1 SHOC2 SIRT1 SKIDA1 SKIL SNX18 SORBS1
SPEN SPIN1 SYT4 TCEAL7 TGFBR1 TMTC1 TNRC6B TSFM TTC1 UGP2 VAV2 YTHDF1 ZBTB18 ZBTB34 ZBTB37 ZFHX2 ZMYM2 ZNF609
